Organism: Rattus norvegicus
Source: Alliance of Genome Resources disease annotations
Further genes annotated only to more specific terms: 4101
Evidence codes: IDA direct assay; IEA electronic annotation; IEP expression pattern; IMP mutant phenotype

Associated genes (267):
- Arnt: marker, IEP PMID:32416216
- Hk1: marker, IEP PMID:24525799
- Tnfrsf1a: marker, IEP PMID:17074049
- Pck1: marker, IEP PMID:32416216
- Gfap (glial fibrillary acidic protein): marker, IEP PMID:31622656
- Trappc2ll1 (trafficking protein particle complex subunit 2L like 1): implicated via orthology, IEA based on TRAPPC2L (Hsa)
- Epha4: marker via orthology, IEA based on EPHA4 (Hsa)
- Nos3: marker, IEP PMID:14980808
- Slc18a3: marker, IEP PMID:18848922
- Fmr1: marker, IEP PMID:16510718
- Epo: marker, IEP PMID:18093155 | implicated via orthology, IEA based on EPO (Hsa)
- Il16: marker, IEP PMID:17983426
- Robo1: marker, IEP PMID:16262652; IEP PMID:26550694
- Nup214: implicated via orthology, IEA based on NUP214 (Hsa)
- Ptger3: marker, IEP PMID:15234107
- Snw1: marker, IEP PMID:22965216
- Serpinf1: marker, IEP PMID:17709187 | implicated via orthology, IEA based on SERPINF1 (Hsa)
- Apaf1 (apoptotic peptidase activating factor 1): marker, IEP PMID:11567033
- Gjb6: marker, IEP PMID:20034754
- Map1lc3a: marker, IEP PMID:24221859; IEP PMID:24990154
- Vegfa: marker, IEP PMID:12230324; IEP PMID:32416216
- Tlr4 (toll-like receptor 4): implicated, IMP PMID:32626927 | marker, IEP PMID:18316784
- Mif: marker, IEP PMID:15922484
- Cyp1a1: marker, IEP PMID:32416216
- Casp12: marker, IEP PMID:14675152
- Rhoa: marker, IEP PMID:17929039
- Mdm2: marker, IEP PMID:15165363
- Hspb1: marker, IEP PMID:11746764
- Tjp1: marker, IEP PMID:19712057; IEP PMID:19889224
- Vegfb (vascular endothelial growth factor B): marker, IEP PMID:12230324
- Pdgfrb: marker, IEP PMID:9645955
- Apod: marker, IEP PMID:10501208
- P2ry1: marker, IEP PMID:19115395
- Abcc8: implicated, IMP PMID:21107131
- Snora31: implicated via orthology, IEA based on SNORA31 (Hsa)
- Rchy1: marker, IEP PMID:21728064
- Ngfr: implicated, IDA PMID:23940017
- Ngb: marker, IEP PMID:21915648
- Fas: marker, IEP PMID:15777748; IEP PMID:16078565
- Mt2: marker, IEP PMID:15650329
- Agt: marker, IEP PMID:24036592
- Ptprz1: marker, IEP PMID:12088737
- App (amyloid beta precursor protein): marker via orthology, IEA based on APP (Hsa)
- Gjd2: marker, IEP PMID:20034754
- Pawr: marker, IEP PMID:11421591
- Robo3: marker, IEP PMID:16262652
- Ranbp2: implicated via orthology, IEA based on RANBP2 (Hsa)
- Akt1: marker via orthology, IEA based on AKT1 (Hsa) | marker, IEP PMID:16234845
- Fadd: marker, IEP PMID:26769958
- Myoc: marker, IEP PMID:12799138
- Nt5e: marker, IEP PMID:21337375
- Ret: marker, IEP PMID:18501516
- Ccl2: implicated, IMP PMID:11113322 | marker, IEP PMID:19210118; IEP PMID:32626927
- Crp: marker via orthology, IEA based on CRP (Hsa)
- Thbd: marker via orthology, IEA based on THBD (Hsa)
- Abcb1b: implicated via orthology, IEA based on ABCB1 (Hsa)
- Robo2: marker, IEP PMID:16262652
- Abcb1a: implicated via orthology, IEA based on ABCB1 (Hsa)
- Cxcl1: marker, IEP PMID:19471279
- Nos2 (nitric oxide synthase 2): marker, IEP PMID:11526986
- Cul5 (cullin 5): marker, IEP PMID:17010517
- Cast: marker, IEP PMID:15307896
- Hnrnpr: implicated via orthology, IEA based on HNRNPR (Hsa)
- F2: implicated via orthology, IEA based on F2 (Hsa)
- Pde2a: implicated via orthology, IEA based on PDE2A (Hsa)
- Ager: marker, IEP PMID:22491548
- Drosha (drosha ribonuclease III): implicated via orthology, IEA based on DROSHA (Hsa), drosha (Dme)
- Il1b: marker, IEP PMID:16024175; IEP PMID:17612572; IEP PMID:22503903; 1 more
- Kdr: marker, IEP PMID:21307798 | implicated, IMP PMID:19733172
- C3: marker, IEP PMID:23808389
- Xdh: marker, IEP PMID:26528358
- Anp32a: marker, IEP PMID:24385964
- Rps27a (ribosomal protein S27a): marker, IEP PMID:17936732
- Ptgs2: implicated, IMP PMID:21866634 | marker, IEP PMID:31622656
- Map2k6: implicated, IDA PMID:23157661
- Irf1: marker, IEP PMID:12503083
- Dusp5: marker, IEP PMID:12503083
- Hspa5: marker, IEP PMID:32416216
- Cd40lg: marker, IEP PMID:11755016 | implicated, IDA PMID:25972624
- Map2k4: implicated, IDA PMID:23157661
- Ppp3ca: marker, IEP PMID:19751097
- Reg3b: marker, IEP PMID:19351265
- Atg12 (autophagy related 12): marker, IEP PMID:18059433
- Hmgcr: implicated, IMP PMID:18562561
- Sstr3: marker, IEP PMID:11879809
- Ppargc1a: marker, IEP PMID:24345766
- Pdgfra: marker, IEP PMID:9645955
- Aifm1: marker, IEP PMID:12091479
- Cspg4: marker, IEP PMID:19473238
- Hmox1: marker, IEP PMID:23356498; IEP PMID:23470432 | implicated, IMP PMID:20819234
- Apoe: implicated via orthology, IEA based on APOE (Hsa)
- Ahr: marker, IEP PMID:32416216
- Prf1: marker via orthology, IEA based on PRF1 (Hsa)
- Sstr4: marker, IEP PMID:11879809
- Gja1: marker, IEP PMID:23485053
- Becn1 (beclin 1): marker, IEP PMID:18500386; IEP PMID:24221859; IEP PMID:24990154
- Slit2: implicated, IMP PMID:26550694
- Stat1: implicated, IMP PMID:21596098
- Ucp2: implicated via orthology, IEA based on UCP2 (Hsa)
- Bcat1: marker, IEP PMID:10686349
- Gpx1: marker, IEP PMID:15791111
- Mycbp2: implicated via orthology, IEA based on hiw (Dme)
- Hnrnpr-ps2: implicated via orthology, IEA based on HNRNPR (Hsa)
- Hspa4: marker, IEP PMID:22067617
- Unc93b1: implicated via orthology, IEA based on UNC93B1 (Hsa)
- Cd40: implicated, IDA PMID:23924471
- Adam17: marker, IEP PMID:22230263
- Igf1: implicated via orthology, IEA based on IGF1 (Hsa)
- Pdgfb (platelet derived growth factor subunit B): marker, IEP PMID:9645955
- Stat3: implicated, IMP PMID:21596098; IDA PMID:22145815; IDA PMID:22827467; 1 more
- Drd2: implicated, IDA PMID:18509630
- Il18 (interleukin 18): implicated, IMP PMID:17188500
- Hk2: marker, IEP PMID:24525799
- Slit3 (slit guidance ligand 3): marker, IEP PMID:16262652
- Map2: marker, IEP PMID:21401443 | implicated, IDA PMID:20568963
- Ptgs1: marker via orthology, IEA based on PTGS1 (Hsa) | marker, IEP PMID:11565600
- Eif2s1: implicated, IDA PMID:11526986
- Trpm2: marker, IEP PMID:20309649
- Tardbp: marker via orthology, IEA based on TARDBP (Hsa)
- Csnk1d: implicated via orthology, IEA based on HRR25 (Sce)
- Th: marker, IEP PMID:21047500
- Hp: marker, IEP PMID:23172820
- Foxp1: implicated, IDA PMID:26842647
- Slit1: marker, IEP PMID:16262652
- Ireb2: marker, IEP PMID:22159112
- Mt3: marker, IEP PMID:10218634; IEP PMID:10595827 | implicated, IDA PMID:16314047
- Il3: marker via orthology, IEA based on IL3 (Hsa) | implicated, IDA PMID:21515263
- Epas1: marker, IEP PMID:32416216 | implicated, IDA PMID:22960363
- Igf2: marker, IEP PMID:11123717
- Gsn: marker, IEP PMID:14588109
- Uba52: marker, IEP PMID:17936732
- Dpysl2: marker, IEP PMID:17402852
- Nqo1: marker, IEP PMID:18787991; IEP PMID:20864352
- Adam15: marker, IEP PMID:22230263
- Sstr2: marker, IEP PMID:11879809
- Vim: marker, IEP PMID:15527750; IEP PMID:32416216
- Atp5pd: implicated, IDA PMID:26813465
- Pam: marker, IEP PMID:18818385
- Skp2: marker, IEP PMID:19852587
- Elk1: implicated, IDA PMID:15362724
- Bmpr2: marker, IEP PMID:9080432
- Apbb1: marker, IEP PMID:12707777
- Kars1: implicated via orthology, IEA based on KARS1 (Hsa)
- Sele: marker, IEP PMID:19107536
- Hif1a: marker, IEP PMID:32416216
- Pten (phosphatase and tensin homolog): implicated via orthology, IEA based on Pten (Mmu)
- Npy: marker, IEP PMID:23570732
- Sparc: marker, IEP PMID:9704602
- Gdnf: marker, IEP PMID:18501516
- Nefl: marker via orthology, IEA based on NEFL (Hsa)
- Csnk1a1: implicated via orthology, IEA based on HRR25 (Sce)
- Htr7: implicated, IMP PMID:22465320
- Sirt1: marker, IEP PMID:17970622
- Kat5: implicated via orthology, IEA based on KAT5 (Hsa)
- Hcn1: marker, IEP PMID:11726545
- Dab2: marker, IEP PMID:15774263
- C1qa (complement C1q A chain): marker, IEP PMID:23808389
- Casp8 (caspase 8): marker, IEP PMID:15590916
- Slc6a4: marker via orthology, IEA based on SLC6A4 (Hsa)
- Cyp4f1: marker, IEP PMID:18847377
- Timp2: marker, IEP PMID:10719361
- Palld: marker, IEP PMID:12932445
- Ccl20: marker, IEP PMID:22040257
- Aif1: marker, IEP PMID:19520144; IEP PMID:31622656
- Clcn3: implicated via orthology, IEA based on CLCN3 (Hsa)
- Map3k7: implicated, IMP PMID:26100626 | marker, IEP PMID:27000704
- Fn1: marker, IEP PMID:32416216
- Itgam: marker, IEP PMID:18347540
- Eif3e: implicated, IMP PMID:22960363
- Ppara: implicated, IDA PMID:18562561
- Comt: marker, IEP PMID:17240060
- Bcl2: marker, IEP PMID:20888848 | implicated, IMP PMID:18093155; IDA PMID:26769958
- Cxcl2: marker, IEP PMID:19210118
- Epor (erythropoietin receptor): marker, IEP PMID:18093155; IEP PMID:21116766; IEP PMID:24344874
- Timp1: marker, IEP PMID:10719361
- Myrf: implicated via orthology, IEA based on MYRF (Hsa)
- Bmp6: marker, IEP PMID:16388909
- Ren: marker, IEP PMID:32416216
- Il5: marker, IEP PMID:24530657; IEP PMID:24602693
- Casp1: marker, IEP PMID:17188500
- Cyp11a1 (cytochrome P450, family 11, subfamily a, polypeptide 1): marker, IEP PMID:16329132
- Lep: marker, IEP PMID:21276361
- Nefh (neurofilament heavy chain): marker via orthology, IEA based on NEFH (Hsa)
- Tf: marker, IEP PMID:22538758
- Tlr2: marker, IEP PMID:18316784
- LOC100909916: implicated via orthology, IEA based on TRAPPC2L (Hsa)
- Inhbb: marker, IEP PMID:15808645
- Pias1: marker, IEP PMID:21545521
- Phb2: marker, IEP PMID:24566151
- Eif2ak1: implicated via orthology, IEA based on EIF2AK1 (Hsa)
- Jak2: implicated, IMP PMID:21596098; IDA PMID:23236988
- Aqp4: marker, IEP PMID:21083433; IEP PMID:31622656
- Csf3 (colony stimulating factor 3): implicated via orthology, IEA based on CSF3 (Hsa)
- S100b: marker via orthology, IEA based on S100B (Hsa)
- Mag: implicated, IMP PMID:17156367
- Phb1: marker, IEP PMID:17518533
- Ppp2r2b: implicated via orthology, IEA based on PPP2R2B (Hsa)
- Cdkn1a: marker, IEP PMID:9914434
- Exosc5: implicated via orthology, IEA based on EXOSC5 (Hsa)
- Ank3: marker, IEP PMID:20557305
- Hmgb1: implicated, IMP PMID:22915134
- Bysl: marker, IEP PMID:15305856
- Agtr1a: marker, IEP PMID:32416216
- Nfe2l2: marker, IEP PMID:18787991; IEP PMID:25089700
- Gja5: marker, IEP PMID:21895483
- Nppb: marker via orthology, IEA based on NPPB (Hsa)
- Irf3: implicated via orthology, IEA based on IRF3 (Hsa)
- Pms2: implicated via orthology, IEA based on PMS2 (Hsa)
- Cask: marker, IEP PMID:25089700
- Pgr: marker, IEP PMID:23211561
- Ppp1r21 (protein phosphatase 1, regulatory subunit 21): implicated via orthology, IEA based on PPP1R21 (Hsa)
- Tbk1: implicated via orthology, IEA based on TBK1 (Hsa)
- Hdac6: implicated, IMP PMID:31432127
- Dut: marker via orthology, IEA based on DUT (Hsa)
- Mgmt: implicated via orthology, IEA based on MGMT (Hsa)
- Bnip3 (BCL2 interacting protein 3): marker, IEP PMID:24990154
- Il4: marker, IEP PMID:24519543
- Avpr1a: marker, IEP PMID:17244947
- Mbp: implicated, IDA PMID:18583256
- Cdkn1b: implicated, IDA PMID:24322053 | marker, IEP PMID:21728064
- Adra1a: marker, IEP PMID:20974230
- Dbr1: implicated via orthology, IEA based on DBR1 (Hsa)
- Eno2 (enolase 2): marker via orthology, IEA based on ENO2 (Hsa)
- Mir153: marker, IEP PMID:25089700
- Snca: marker, IEP PMID:25089700
- Birc5: marker, IEP PMID:15453988
- Il10: marker via orthology, IEA based on IL10 (Hsa) | implicated, IDA PMID:23971414
- Hif3a: marker, IEP PMID:32416216
- Cpt2: implicated via orthology, IEA based on CPT2 (Hsa)
- Bax: marker, IEP PMID:20888848; IEP PMID:26769958
- G6pd (glucose-6-phosphate dehydrogenase): marker, IEP PMID:18501200
- Bdnf (brain-derived neurotrophic factor): marker, IEP PMID:20544832; IEP PMID:24322053 | marker via orthology, IEA based on BDNF (Hsa)
- Dnmt1: marker, IEP PMID:19429151
- Strn: marker, IEP PMID:16351572
- Ep300: marker, IEP PMID:19103185
- Ace: marker, IEP PMID:24036592
- Actr2: marker, IEP PMID:22120305
- Cnp: marker, IEP PMID:20215974
- Clcn2: implicated via orthology, IEA based on CLCN2 (Hsa)
- Adcyap1: implicated, IDA PMID:16689670
- Icam1: marker, IEP PMID:16230799; IEP PMID:20810760; IEP PMID:32626927
- Casp3 (caspase 3): marker, IEP PMID:20888848
- Ticam1: implicated via orthology, IEA based on TICAM1 (Hsa)
- Mmp9: implicated, IDA PMID:16671440; IMP PMID:24661104
- Tnf: implicated, IMP PMID:10674461 | marker, IEP PMID:32626927
- Cd163: marker via orthology, IEA based on CD163 (Hsa)
- Ccr5: marker, IEP PMID:24344922
- Csnk1e: implicated via orthology, IEA based on HRR25 (Sce)
- Il1a: marker, IEP PMID:16024175
- Ambp: marker via orthology, IEA based on AMBP (Hsa)
- Pde4d: marker, IEP PMID:23057870
- Acan: marker, IEP PMID:18511192
- Mir144 (microRNA 144): marker, IEP PMID:25089700
- Map1b: marker, IEP PMID:10906717
- Bscl2 (BSCL2 lipid droplet biogenesis associated, seipin): implicated via orthology, IEA based on BSCL2 (Hsa)
- Kcnj10: marker, IEP PMID:20861444
- Gsk3b: marker, IEP PMID:22643085
- Il6 (interleukin 6): marker, IEP PMID:10027774
- Pdgfa: marker, IEP PMID:9645955
- Trappc2l (trafficking protein particle complex subunit 2L): implicated via orthology, IEA based on TRAPPC2L (Hsa)
- Lpl: marker, IEP PMID:29968701
- Csf2 (colony stimulating factor 2): implicated, IDA PMID:21515263
- Vcam1: marker, IEP PMID:32626927
- Bad: marker, IEP PMID:15941375
- mt-Co2: marker, IEP PMID:11686499
- Pecam1: implicated, IDA PMID:22658532
- Rela: marker, IEP PMID:18288455; IEP PMID:32416216; IEP PMID:32626927

Disease: brain disease
A central nervous system disease that is located in the brain.
Identifier: DOID:936
Synonyms: brain diseases; brain disorder; brain disorders; central nervous system intracranial disorders; encephalon disease; encephalon diseases
Parent terms: is a central nervous system disease
Child terms with annotated genes: Athabaskan brainstem dysgenesis syndrome (1); diabetic encephalopathy (7); congenital disorder of deglycosylation 2 (1); immunodeficiency 90 (1); neonatal severe encephalopathy with lactic acidosis and brain abnormalities (1); complex cortical dysplasia with other brain malformations (287); infantile cerebral and cerebellar atrophy with postnatal progressive microcephaly (1); amblyopia (5); brain compression (1); alveolar echinococcosis (6); hepatic encephalopathy (22); cerebral degeneration (170); cystic echinococcosis (7); disease of mental health (2593); epilepsy (775); hypothalamic disease (134); encephalomalacia (2); cerebellar disease (306); brain edema (29); movement disease (886); prion disease (26); cerebrovascular disease (856); basal ganglia disease (627); Brain Injuries (55); Pseudo-TORCH Syndrome (1); Leukoencephalopathies (242); Brain Hypoxia (1); Metabolic Brain Diseases (292); Brain Neoplasms (399); Headache Disorders (33); Central Auditory Diseases (17); Chronic Brain Damage (18); intracranial hypertension (5); encephalitis (29); toxocariasis (1)
